coumarin metabolic process
Homo sapiens, Harmonizome dataset GO Biological Process Annotations

The chemical reactions and pathways involving coumarins, compounds derived from the phenylacrylic skeleton of cinnamic acids. (Gene Ontology, GO_0009804)

Link: http://amigo.geneontology.org/amigo/term/GO:0009804
Set type: biological process
Association: gene-biological process associations from curated gene annotations
Measurement: association by literature curation

Genes (8):
PON3, UGT1A8, CYP2A13, UGT1A7, CYP2A6, CYP1A1, CYP2A7, CYP2D6
